# Psoriasis

Organism: Homo sapiens
Source: Enrichr library PheWeb 2019
Set type: genes mapped to variants associated with a trait
Resource: http://pheweb.sph.umich.edu/

Genes (36):
- ATP8B1 (ATPase phospholipid transporting 8B1)
- C6orf15 (chromosome 6 open reading frame 15)
- CCNJL (cyclin J like)
- CDSN (corneodesmosin)
- D2HGDH (D-2-hydroxyglutarate dehydrogenase)
- FARS2 (phenylalanyl-tRNA synthetase 2, mitochondrial)
- GABBR1 (gamma-aminobutyric acid type B receptor subunit 1)
- GRM4 (glutamate metabotropic receptor 4)
- GUCY1A1 (guanylate cyclase 1 soluble subunit alpha 1)
- HBE1 (hemoglobin subunit epsilon 1)
- HBG2 (hemoglobin subunit gamma 2)
- HLA-B (major histocompatibility complex, class I, B)
- HLA-C (major histocompatibility complex, class I, C)
- HS3ST4 (heparan sulfate-glucosamine 3-sulfotransferase 4)
- INSR (insulin receptor)
- JRKL (JRK like)
- MICA (MHC class I polypeptide-related sequence A)
- MUC22 (mucin 22)
- MYO1D (myosin ID)
- NADK (NAD kinase)
- NIN (ninein)
- NT5E (5'-nucleotidase ecto)
- OR51B4 (olfactory receptor family 51 subfamily B member 4)
- PRUNE2 (prune homolog 2 with BCH domain)
- PSORS1C1 (psoriasis susceptibility 1 candidate 1)
- PSORS1C2 (psoriasis susceptibility 1 candidate 2)
- RBMS2 (RNA binding motif single stranded interacting protein 2)
- RCL1 (RNA terminal phosphate cyclase like 1)
- RPP14 (ribonuclease P/MRP subunit p14)
- RXFP2 (relaxin family peptide receptor 2)
- SLC35E2A (solute carrier family 35 member E2A (pseudogene))
- SLC38A8 (solute carrier family 38 member 8)
- SOX11 (SRY-box transcription factor 11)
- TAFA5 (TAFA chemokine like family member 5)
- TENM3 (teneurin transmembrane protein 3)
- TNS3 (tensin 3)
